# Stargardt disease 4

Organism: Danio rerio
Source: Alliance of Genome Resources disease annotations
Evidence codes: IEA electronic annotation

A stargardt disease that is characterized by decreased central vision, atrophy of the macula and underlying retinal pigment epithelium, and frequent presence of prominent flecks in the posterior pole of the retina and has material basis in heterozygous mutation in the prominin-1 gene on chromosome 4p15.

Associated genes (2):
- prom1a (prominin 1a): implicated via orthology, IEA based on PROM1 (Hsa)
- prom1b (prominin 1 b): implicated via orthology, IEA based on PROM1 (Hsa)

Identifier: DOID:0061239
Synonyms: STGD4
Parent terms: is a Stargardt disease
